Transcription factor: TSHZ2 (teashirt zinc finger homeobox 2)
Species: Homo sapiens
Database: ChEA3 tissue library, lymphatic
Content: genes co-expressed with the factor in samples of this tissue

Co-expressed genes (300):
PMEPA1, AKAP6, ARID5B, JAM2, DYNC2I1, PRRX1, PDE3A, IGKV1-6, SNX9, IGFBP5, ETV6, RAB21, EBF1, NECTIN4-AS1, SFRP4, OLFML1, DDR2, COL14A1, ETV3, COBLL1, ZNF385D, RABGAP1, HK2, AHCYL1, CCNI,
TTC3, CLIP1, PRDM6, UBE2R2, LHFPL2, PID1, LUM, SESTD1, PLPP3, INHBA, HGSNAT, B4GALT1, SLAIN2, MFAP5, EDNRA, UBE2H, SPARCL1, CLMN, ARHGAP20, ABCA9, COL6A3, MXI1, ATL1, GAB2, AC131263.1,
SETD2, PDE5A, RNF180, MITF, RRAGC, SULF1, RPL30, FOXP1, PAPPA, AC004824.1, AC004824.2, PTGS2, NCOA1, LAPTM4A, APOD, BMP5, STC1, MTRNR2L11, CPM, TNFAIP6, BACH1, PRXL2C, APEX1, POF1B, HNMT,
NFE2L2, ABLIM1, RASAL2, ZNF532, PCDHB16, SYNPO2, SGCD, DPYSL3, MEF2A, PRDM4, CXCL14, C16orf89, FZD7, GNE, PPL, CSRP2, PPTC7, RIMKLB, CD55, SPEN, DNAJC21, PMP22, HIVEP1, CDON, THBS2,
AP000936.1, GNAS, SETD5, NHS, GOLGB1, IGLJ3, SCAF4, CCDC80, FAM180A, SAV1, SFRP2, FNDC1, TGFB3, SESN3, CTSO, ZEB2, COL12A1, MBNL2, SMARCC1, BNC2, AC010733.5, RP11-603J24.9, UBL3, PBX1, HIVEP2,
IGSF10, TP53BP2, ZCCHC14, LARGE1, TLK1, ITIH5, SLMAP, DDX18, ZEB1, AC005086.2, IGKJ5, CHN1, TMEM47, IGF1, EBF2, SBSPON, RGS22, SLC22A2, ZHX2, PLEKHA1, NIPAL2, SMAD3, DKK2, BRD10, UBE2V1P1,
SYT15, CSGALNACT1, ATXN2, RP11-1029F8.1, LONRF1, EGR3, ECM2, SORBS1, ERC1, NET1, SFRP1, RP5-1022E24.6, LCA5, EBAG9, IGHJ4, PRDM2, WAC, WDR49, LHFPL6, ADAMTS9, TUNAR, MYO1E, CASK, KLF3, SGPP2,
ABCA6, ARHGEF35, COL15A1, CHD7, LGI2, GDF11, PPP1R12B, LVRN, PDZD8, UBTD2, FHL5, RAB22A, SPAG9, PARM1, KANK1, PPP2R3A, GABRB2, STEAP4, SNN, PLAGL1, KDM7A, IL33, PATL1, SV2B, IGKV3-20,
RP11-712B9.6, RPL36AP33, FREM1, TRIB1, SIPA1L1, GPC6, AC013461.1, PCYOX1, SMOC2, IGKJ4, TET2, RGS7BP, DNAJC19P5, CTD-2339M3.1, LPP, EZR, RGS5, SELP, PDLIM5, CTA-276O3.4, ANTXR1, GID4, NUDT9, IFT54, CCR7,
NFATC2, PGRMC2, RAB30, PHF3, MRAS, SLIT3, KLF7, ZNF25, AQP1, PRRC2C, CPA3, MMP2, MOB3B, RNMT, AFF1, IGKV1-5, CHSY1, KIF13A, RPL31, BAZ1A, EGR2, RP11-1113L8.6, GJC1, KCMF1, FAP,
SLC2A3P1, AL691477.1, PCDHB14, CYP4Z1, HLA-U, CCDC102B, SWAP70, IGKV3D-7, CXCL5, EDIL3, CYB5D1, CPED1, SP1, CMA1, ISLR, RBPMS, PNRC1, DZIP1, PTGIS, FSTL1, CTD-2007N20.1, TACR1, PRG4, GATAD2B, THBS4,
HABP4, POGZ, GLIS3, CXCL3, ARPIN, RAB1A, CYBRD1, NIPBL, NFIA, PIP5K1B, IGHJ3, MTRNR2L2, OLFML3, KLF8, GAPDHP49, FAM168B, SH3PXD2B, ZNF165, PCOLCE2, MEOX2, BOD1L1, IGHV6-1, VCAN, ZSCAN4, PPFIBP2
